Equid gammaherpesvirus 2: curated Gene Ontology annotations
Source: UniProt-GOA
Evidence codes: IDA direct assay; IPI physical interaction

protein-containing complex (cellular component, GO:0032991)
- E10 (CARD domain-containing protein): part of, IDA PMID:11113112

symbiont-mediated activation of host NF-kappaB cascade (biological process, GO:0085033)
- E10: involved in, IDA PMID:11113112

kinase activator activity (molecular function, GO:0019209)
- E10: enables, IDA PMID:11113112

protein binding (molecular function, GO:0005515)
- E10: enables, IPI with UniProtKB:Q9Y6K9 PMID:11113112
